# ZNF57 (zinc finger protein 57)

Organism: Homo sapiens
Source: ChIP-Atlas target genes
Method: ChIP-seq peaks within 1 kb of the transcription start site, averaged over public experiments; at most 1,000 genes are listed

Genes ranked by mean peak score (61):
ZNF605, DNAJB4, TPP1, WDR74, FUT3, SYNPO2L, MTRNR2L2, OPLAH, NAB1, ZNF426, SIRT4, C12orf57, GOLPH3, ADARB1, DDAH2, H2BC5, P2RX6, ZNF548, PCDH9, POLDIP3, MTRNR2L8, LZTR1, NUP214, SLC35A2, YPEL1,
H1-4, SPATC1L, MRPL40, HIRA, POLR2J3, TMEM191B, TP53TG3F, TP53TG3E, TP53TG3B, PRAME, LOC102723655, PYGO2, LOC101928120, TSLIG1, RBBP4, CUL7, UBE3C, SNRPE, CR2, NAGLU, POMZP3, DHX40, MCUR1, B3GALT4, ATP5F1E,
TXN, PPIL2, NFYC, RSRP1, RIMBP3C, RIMBP3B, THOC3, TOP3B, H4C3, SFT2D2, PHF19
